Transcription factor: PGR (progesterone receptor)
Organism: Homo sapiens
Source: TFLink, small- and large-scale evidence (part 4 of 5)

Targets, continued:
PGF, PGGHG, PGGT1B, PGK1, PGLS, PGLYRP1, PGLYRP2, PGLYRP3, PGLYRP4, PGM1, PGM2, PGM2L1, PGM3, PGM5, PGP, PGPEP1, PGPEP1L, PGR, PGRMC2, PGS1, PHACTR1, PHACTR2, PHACTR3, PHACTR4, PHAF1,
PHAX, PHB1, PHB2, PHC1, PHC2, PHC3, PHETA1, PHETA2, PHEX, PHF1, PHF10, PHF11, PHF12, PHF13, PHF14, PHF19, PHF2, PHF20, PHF20L1, PHF21A, PHF21B, PHF23, PHF24, PHF3, PHF5A,
PHF6, PHF7, PHF8, PHGDH, PHGR1, PHIP, PHKA1, PHKA2, PHKB, PHKG1, PHKG2, PHLDA1, PHLDA2, PHLDA3, PHLDB1, PHLDB2, PHLDB3, PHLPP1, PHLPP2, PHOSPHO1, PHOSPHO2, PHOX2A, PHPT1, PHRF1, PHTF1,
PHTF2, PHYH, PHYHD1, PHYHIP, PHYHIPL, PHYKPL, PI3, PI4K2A, PI4K2B, PI4KA, PI4KB, PIANP, PIAS1, PIAS2, PIAS3, PIAS4, PIBF1, PICALM, PICK1, PID1, PIDD1, PIERCE1, PIERCE2, PIEZO1, PIF1,
PIGA, PIGB, PIGBOS1, PIGC, PIGF, PIGG, PIGH, PIGK, PIGL, PIGM, PIGN, PIGO, PIGP, PIGQ, PIGR, PIGS, PIGT, PIGU, PIGV, PIGW, PIGX, PIGZ, PIH1D1, PIH1D2, PIK3AP1,
PIK3C2A, PIK3C2B, PIK3C2G, PIK3C3, PIK3CA, PIK3CB, PIK3CD, PIK3IP1, PIK3R1, PIK3R2, PIK3R3, PIK3R4, PIK3R5, PIK3R6, PIKFYVE, PILRA, PILRB, PIM1, PIM2, PIM3, PIMREG, PIN1, PIN4, PINK1, PINLYP,
PINX1, PIP, PIP4K2A, PIP4K2B, PIP4K2C, PIP4P1, PIP4P2, PIP5K1A, PIP5K1B, PIP5KL1, PIPOX, PIR, PISD, PITHD1, PITPNA, PITPNB, PITPNC1, PITPNM1, PITPNM2, PITPNM3, PITRM1, PITX1, PITX2, PITX3, PIWIL1,
PIWIL2, PIWIL3, PIWIL4, PJA1, PJA2, PJVK, PKD1, PKD1L1, PKD1L2, PKD2, PKD2L1, PKD2L2, PKDCC, PKDREJ, PKHD1, PKHD1L1, PKIA, PKIB, PKIG, PKLR, PKM, PKMYT1, PKN1, PKN2, PKN3,
PKNOX1, PKNOX2, PKP1, PKP2, PKP3, PKP4, PLA2G12A, PLA2G12B, PLA2G15, PLA2G1B, PLA2G2A, PLA2G2C, PLA2G2E, PLA2G2F, PLA2G3, PLA2G4A, PLA2G4B, PLA2G4C, PLA2G4D, PLA2G4E, PLA2G4F, PLA2G5, PLA2G6, PLA2G7, PLA2R1,
PLAA, PLAAT1, PLAAT2, PLAAT3, PLAAT4, PLAAT5, PLAC1, PLAC8, PLAC9, PLAG1, PLAGL1, PLAGL2, PLAT, PLAU, PLAUR, PLB1, PLBD1, PLBD2, PLCB1, PLCB2, PLCB3, PLCB4, PLCD1, PLCD3, PLCD4,
PLCE1, PLCG1, PLCG2, PLCH1, PLCH2, PLCL1, PLCL2, PLCXD1, PLCXD2, PLCXD3, PLD1, PLD2, PLD3, PLD4, PLD5, PLD6, PLEC, PLEK2, PLEKHA1, PLEKHA2, PLEKHA3, PLEKHA4, PLEKHA5, PLEKHA6, PLEKHA7,
PLEKHA8, PLEKHB1, PLEKHB2, PLEKHD1, PLEKHF1, PLEKHF2, PLEKHG1, PLEKHG2, PLEKHG3, PLEKHG4, PLEKHG4B, PLEKHG5, PLEKHG6, PLEKHG7, PLEKHH1, PLEKHH2, PLEKHH3, PLEKHJ1, PLEKHM1, PLEKHM2, PLEKHM3, PLEKHN1, PLEKHO1, PLEKHO2, PLEKHS1,
PLG, PLGRKT, PLIN1, PLIN2, PLIN3, PLIN4, PLIN5, PLK1, PLK2, PLK3, PLK4, PLK5, PLLP, PLOD1, PLOD2, PLOD3, PLP1, PLP2, PLPBP, PLPP1, PLPP2, PLPP3, PLPP4, PLPP5, PLPP6,
PLPP7, PLPPR2, PLPPR3, PLPPR5, PLRG1, PLS1, PLS3, PLSCR1, PLSCR2, PLSCR3, PLSCR4, PLTP, PLXDC1, PLXDC2, PLXNA1, PLXNA2, PLXNA3, PLXNA4, PLXNB1, PLXNB2, PLXNB3, PLXNC1, PLXND1, PM20D1, PM20D2,
PMAIP1, PMEL, PMEPA1, PMF1, PMFBP1, PML, PMM1, PMM2, PMP22, PMPCA, PMPCB, PMS1, PMS2, PMVK, PNCK, PNISR, PNKD, PNKP, PNLDC1, PNLIPRP1, PNLIPRP2, PNLIPRP3, PNMA1, PNMA8A, PNMT,
PNN, PNO1, PNOC, PNP, PNPLA1, PNPLA2, PNPLA3, PNPLA4, PNPLA5, PNPLA6, PNPLA7, PNPLA8, PNPO, PNPT1, PNRC1, PNRC2, POC1A, POC1B, POC1B-GALNT4, POC5, PODN, PODNL1, PODXL, PODXL2, POFUT1,
POFUT2, POFUT3, POFUT4, POGK, POGLUT1, POGLUT2, POGLUT3, POGZ, POLA1, POLA2, POLB, POLD1, POLD2, POLD3, POLD4, POLDIP2, POLDIP3, POLE, POLE2, POLE3, POLE4, POLG, POLG2, POLH, POLI,
POLK, POLL, POLM, POLN, POLQ, POLR1A, POLR1B, POLR1C, POLR1D, POLR1E, POLR1F, POLR1G, POLR1H, POLR2A, POLR2B, POLR2C, POLR2D, POLR2E, POLR2F, POLR2G, POLR2H, POLR2I, POLR2J, POLR2K, POLR2L,
POLR2M, POLR3A, POLR3B, POLR3C, POLR3D, POLR3E, POLR3F, POLR3G, POLR3GL, POLR3H, POLR3K, POLRMT, POM121, POM121C, POM121L12, POMC, POMGNT1, POMGNT2, POMK, POMP, POMT1, POMT2, POMZP3, PON1, PON2,
PON3, POP1, POP4, POP5, POP7, POPDC2, POPDC3, POR, PORCN, POT1, POTEC, POTEH, POU2AF1, POU2AF3, POU2F1, POU2F2, POU2F3, POU3F1, POU3F2, POU4F1, POU4F3, POU5F1, POU6F1, POU6F2, PPA1,
PPA2, PPAN, PPARA, PPARD, PPARG, PPARGC1A, PPARGC1B, PPAT, PPCDC, PPCS, PPDPF, PPDPFL, PPEF1, PPEF2, PPFIA1, PPFIA2, PPFIA3, PPFIA4, PPFIBP1, PPFIBP2, PPHLN1, PPIA, PPIB, PPIC, PPID,
PPIE, PPIF, PPIG, PPIH, PPIL1, PPIL2, PPIL3, PPIL4, PPIL6, PPIP5K2, PPL, PPM1A, PPM1B, PPM1D, PPM1E, PPM1F, PPM1G, PPM1H, PPM1J, PPM1K, PPM1L, PPM1M, PPM1N, PPME1, PPOX,
PPP1CA, PPP1CB, PPP1CC, PPP1R10, PPP1R11, PPP1R12A, PPP1R12B, PPP1R12C, PPP1R13B, PPP1R13L, PPP1R14A, PPP1R14B, PPP1R14D, PPP1R15A, PPP1R15B, PPP1R16A, PPP1R16B, PPP1R17, PPP1R18, PPP1R1A, PPP1R1B, PPP1R1C, PPP1R2, PPP1R21, PPP1R26,
PPP1R27, PPP1R2B, PPP1R2C, PPP1R35, PPP1R36, PPP1R37, PPP1R3A, PPP1R3B, PPP1R3C, PPP1R3D, PPP1R3E, PPP1R3F, PPP1R3G, PPP1R42, PPP1R7, PPP1R8, PPP1R9A, PPP1R9B, PPP2CA, PPP2CB, PPP2R1A, PPP2R1B, PPP2R2A, PPP2R2B, PPP2R2C,
PPP2R2D, PPP2R3A, PPP2R3B, PPP2R3C, PPP2R5A, PPP2R5B, PPP2R5C, PPP2R5D, PPP2R5E, PPP3CA, PPP3CB, PPP3CC, PPP3R1, PPP4C, PPP4R1, PPP4R2, PPP4R3A, PPP4R3B, PPP4R4, PPP5C, PPP5D1P, PPP6C, PPP6R1, PPP6R2, PPP6R3,
PPRC1, PPT1, PPT2, PPTC7, PPWD1, PPY, PQBP1, PRAC1, PRAC2, PRADC1, PRAF2, PRAG1, PRAME, PRAMEF17, PRAMEF18, PRAMEF19, PRAMEF20, PRAP1, PRB2, PRC1, PRCC, PRCD, PRCP, PRDM1, PRDM10,
PRDM11, PRDM12, PRDM14, PRDM15, PRDM16, PRDM2, PRDM4, PRDM5, PRDM6, PRDM8, PRDM9, PRDX1, PRDX2, PRDX3, PRDX4, PRDX5, PRDX6, PREB, PRELID1, PRELID2, PRELID3A, PRELID3B, PRELP, PREP, PREPL,
PREX1, PREX2, PRF1, PRG4, PRH1, PRICKLE1, PRICKLE2, PRICKLE3, PRICKLE4, PRIM1, PRIM2, PRIMA1, PRKAA1, PRKAA2, PRKAB1, PRKAB2, PRKACA, PRKACB, PRKAG1, PRKAG2, PRKAR1A, PRKAR1B, PRKAR2A, PRKAR2B, PRKCA,
PRKCB, PRKCD, PRKCE, PRKCG, PRKCH, PRKCI, PRKCQ, PRKCSH, PRKCZ, PRKD1, PRKD2, PRKD3, PRKDC, PRKG1, PRKG2, PRKN, PRKRA, PRKRIP1, PRLH, PRLHR, PRLR, PRM2, PRMT1, PRMT2, PRMT2IP,
PRMT3, PRMT5, PRMT6, PRMT7, PRMT8, PRMT9, PRND, PRNP, PRNT, PROB1, PROC, PROCA1, PROCR, PRODH2, PROK1, PROK2, PROKR1, PROKR2, PROM1, PROM2, PROP1, PRORP, PROS1, PROSER1, PROSER2,
PROSER3, PROX1, PROX2, PROZ, PRP4K, PRPF18, PRPF19, PRPF3, PRPF31, PRPF38A, PRPF38B, PRPF39, PRPF4, PRPF40A, PRPF40B, PRPF6, PRPF8, PRPH, PRPH2, PRPS1, PRPS1L1, PRPS2, PRPSAP1, PRPSAP2, PRR11,
PRR12, PRR13, PRR14, PRR14L, PRR15, PRR15L, PRR16, PRR18, PRR19, PRR22, PRR23A, PRR23B, PRR23E, PRR25, PRR27, PRR29, PRR3, PRR34, PRR36, PRR4, PRR5, PRR5-ARHGAP8, PRR5L, PRR7, PRR9,
PRRC1, PRRC2A, PRRC2B, PRRC2C, PRRG1, PRRG2, PRRG3, PRRG4, PRRT1, PRRT1B, PRRT2, PRRT3, PRRT4, PRRX1, PRRX2, PRSS12, PRSS16, PRSS21, PRSS22, PRSS23, PRSS27, PRSS3, PRSS33, PRSS35, PRSS36,
PRSS42P, PRSS45P, PRSS50, PRSS51, PRSS53, PRSS55, PRSS56, PRSS57, PRSS8, PRTFDC1, PRTG, PRTN3, PRUNE1, PRUNE2, PRXL2A, PRXL2B, PRXL2C, PSAP, PSAPL1, PSAT1, PSCA, PSD, PSD2, PSD3, PSD4,
PSEN1, PSEN2, PSENEN, PSG1, PSG2, PSG6, PSG8, PSG9, PSIP1, PSKH1, PSKH2, PSMA1, PSMA2, PSMA3, PSMA4, PSMA5, PSMA6, PSMA7, PSMA8, PSMB1, PSMB10, PSMB2, PSMB3, PSMB4, PSMB5,
PSMB6, PSMB7, PSMB8, PSMB9, PSMC1, PSMC2, PSMC3, PSMC3IP, PSMC4, PSMC5, PSMC6, PSMD1, PSMD10, PSMD11, PSMD12, PSMD13, PSMD14, PSMD2, PSMD3, PSMD4, PSMD5, PSMD6, PSMD7, PSMD8, PSMD9,
PSME1, PSME2, PSME3, PSME3IP1, PSME4, PSMF1, PSMG1, PSMG2, PSMG3, PSMG4, PSORS1C1, PSPC1, PSPH, PSRC1, PSTK, PSTPIP1, PSTPIP2, PTAR1, PTBP1, PTBP2, PTBP3, PTCD1, PTCD2, PTCD3, PTCH1,
PTCH2, PTCHD1, PTCHD3, PTCHD4, PTCRA, PTDSS1, PTDSS2, PTEN, PTER, PTGDR, PTGDR2, PTGDS, PTGER1, PTGER2, PTGER3, PTGER4, PTGES, PTGES2, PTGES3, PTGES3L, PTGFR, PTGFRN, PTGIR, PTGIS, PTGR1,
PTGR2, PTGR3, PTGS1, PTGS2, PTH1R, PTH2, PTH2R, PTHLH, PTK2, PTK2B, PTK6, PTK7, PTMA, PTMS, PTN, PTOV1, PTP4A1, PTP4A2, PTP4A3, PTPA, PTPDC1, PTPMT1, PTPN1, PTPN11, PTPN12,
PTPN13, PTPN14, PTPN18, PTPN2, PTPN20, PTPN21, PTPN23, PTPN3, PTPN4, PTPN5, PTPN6, PTPN7, PTPN9, PTPRA, PTPRB, PTPRC, PTPRD, PTPRE, PTPRF, PTPRG, PTPRH, PTPRJ, PTPRK, PTPRM, PTPRN,
PTPRN2, PTPRO, PTPRQ, PTPRR, PTPRS, PTPRT, PTPRU, PTPRZ1, PTRH1, PTRH2, PTRHD1, PTS, PTTG1, PTTG1IP, PTX3, PUDP, PUF60, PUM1, PUM2, PUM3, PURA, PURB, PURG, PUS1, PUS10,
PUS3, PUS7, PUS7L, PUSL1, PVALB, PVALEF, PVR, PWP1, PWWP2A, PWWP2B, PWWP3A, PXDC1, PXDN, PXDNL, PXK, PXMP2, PXMP4, PXN, PXT1, PXYLP1, PYCARD, PYCR1, PYCR2, PYCR3, PYDC1,
PYDC2, PYGB, PYGL, PYGM, PYGO1, PYGO2, PYM1, PYROXD1, PYROXD2, PYURF, PYY, QARS1, QDPR, QKI, QNG1, QPCT, QPCTL, QPRT, QRFP, QRFPR, QRICH1, QRICH2, QRSL1, QSER1, QSOX1,
QSOX2, QTGAL, QTMAN, QTRT1, QTRT2, R3HCC1, R3HCC1L, R3HDM1, R3HDM2, R3HDM4, R3HDML, RAB10, RAB11A, RAB11B, RAB11FIP1, RAB11FIP2, RAB11FIP3, RAB11FIP4, RAB11FIP5, RAB12, RAB13, RAB14, RAB15, RAB17, RAB18,
RAB19, RAB1A, RAB1B, RAB20, RAB21, RAB22A, RAB23, RAB24, RAB25, RAB26, RAB27A, RAB27B, RAB28, RAB29, RAB2A, RAB2B, RAB30, RAB31, RAB32, RAB33B, RAB34, RAB35, RAB36, RAB37, RAB38,
RAB39A, RAB3A, RAB3B, RAB3C, RAB3D, RAB3GAP1, RAB3GAP2, RAB3IL1, RAB3IP, RAB40A, RAB40AL, RAB40B, RAB40C, RAB41, RAB42, RAB43, RAB44, RAB4A, RAB4B, RAB5A, RAB5B, RAB5C, RAB5IF, RAB6A, RAB6B,
RAB6C, RAB7A, RAB7B, RAB8A, RAB8B, RAB9A, RAB9B, RABAC1, RABEP1, RABEP2, RABEPK, RABGAP1, RABGAP1L, RABGEF1, RABGGTA, RABGGTB, RABIF, RABL2A, RABL2B, RABL3, RABL6, RAC1, RAC2, RAC3, RACGAP1,
RACK1, RAD1, RAD17, RAD18, RAD21, RAD21L1, RAD23A, RAD23B, RAD50, RAD51, RAD51AP1, RAD51AP2, RAD51B, RAD51C, RAD51D, RAD52, RAD54B, RAD54L, RAD54L2, RAD9A, RAD9B, RADIL, RAE1, RAET1E, RAET1G,
RAET1L, RAF1, RAG1, RAG2, RAI1, RAI14, RAI2, RALA, RALB, RALBP1, RALGAPA1, RALGAPA2, RALGAPB, RALGDS, RALGPS1, RALGPS2, RALY, RALYL, RAMAC, RAMP1, RAN, RANBP1, RANBP10, RANBP17, RANBP2,
RANBP3, RANBP3L, RANBP6, RANBP9, RANGAP1, RANGRF, RAP1A, RAP1B, RAP1GAP, RAP1GAP2, RAP1GDS1, RAP2A, RAP2B, RAP2C, RAPGEF1, RAPGEF2, RAPGEF3, RAPGEF4, RAPGEF5, RAPGEF6, RAPGEFL1, RAPH1, RAPSN, RARA, RARB,
RARG, RARRES1, RARS1, RARS2, RASA1, RASA2, RASA3, RASAL1, RASAL2, RASAL3, RASD1, RASD2, RASEF, RASGEF1A, RASGEF1B, RASGEF1C, RASGRF1, RASGRF2, RASGRP1, RASGRP2, RASGRP4, RASIP1, RASL10A, RASL10B, RASL11A,
RASL11B, RASL12, RASSF1, RASSF10, RASSF2, RASSF3, RASSF4, RASSF5, RASSF6, RASSF7, RASSF8, RASSF9, RAVER1, RAVER2, RAX, RB1, RB1CC1, RBAK, RBAK-RBAKDN, RBBP4, RBBP5, RBBP6, RBBP7, RBBP8, RBBP8NL,
RBBP9, RBCK1, RBFA, RBFOX1, RBFOX2, RBFOX3, RBIS, RBKS, RBL1, RBL2, RBM10, RBM11, RBM12, RBM12B, RBM14, RBM15, RBM15B, RBM17, RBM18, RBM19, RBM20, RBM22, RBM23, RBM24, RBM25,
RBM26, RBM27, RBM28, RBM3, RBM33, RBM34, RBM38, RBM39, RBM4, RBM41, RBM42, RBM43, RBM44, RBM45, RBM46, RBM47, RBM48, RBM4B, RBM5, RBM6, RBM7, RBM8A, RBMS1, RBMS2, RBMS3,
RBMX, RBMX2, RBMXL1, RBMXL2, RBP1, RBP2, RBP3, RBP4, RBP5, RBP7, RBPJ, RBPJL, RBPMS, RBPMS2, RBSN, RBX1, RC3H1, RC3H2, RCAN1, RCAN2, RCAN3, RCBTB1, RCBTB2, RCC1, RCC1L,
RCC2, RCCD1, RCE1, RCHY1, RCL1, RCN1, RCN2, RCOR1, RCOR2, RCOR3, RCSD1, RD3L, RDH10, RDH11, RDH12, RDH13, RDH14, RDH16, RDH5, RDH8, RDM1, RDX, REC114, REC8, RECK,
RECQL, RECQL4, RECQL5, REDIC1, REELD1, REEP1, REEP2, REEP3, REEP4, REEP5, REEP6, REL, RELA, RELB, RELCH, RELL1, RELL2, RELN, RELT, REM1, REM2, REN, REP15, REPIN1, REPS1,
REPS2, RER1, RERE, RERG, RERGL, RESF1, RESP18, REST, RET, RETN, RETREG1, RETREG2, RETREG3, RETSAT, REV1, REV3L, REX1BD, REXO1, REXO2, REXO4, REXO5, RFC1, RFC2, RFC3, RFC4,
RFC5, RFESD, RFFL, RFK, RFLNA, RFNG, RFPL1, RFPL2, RFPL3S, RFT1, RFTN1, RFWD3, RFX1, RFX2, RFX3, RFX4, RFX5, RFX6, RFX7, RFX8, RFXANK, RFXAP, RGCC, RGL1, RGL2,
RGL3, RGL4, RGMA, RGMB, RGN, RGP1, RGPD3, RGPD4, RGPD8, RGR, RGS10, RGS11, RGS12, RGS14, RGS16, RGS17, RGS19, RGS2, RGS20, RGS22, RGS3, RGS4, RGS5, RGS6, RGS7,
RGS7BP, RGS8, RGS9, RGS9BP, RGSL1, RHAG, RHBDD1, RHBDD2, RHBDD3, RHBDF1, RHBDF2, RHBDL2, RHBDL3, RHBG, RHCE, RHCG, RHEB, RHEBL1, RHEX, RHNO1, RHOA, RHOB, RHOBTB1, RHOBTB2, RHOBTB3,
RHOC, RHOD, RHOF, RHOG, RHOH, RHOJ, RHOQ, RHOT1, RHOT2, RHOU, RHOV, RHPN1, RHPN2, RIBC1, RIBC2, RIC1, RIC3, RIC8A, RIC8B, RICTOR, RIDA, RIF1, RIGI, RIIAD1, RILP,
RILPL1, RILPL2, RIMBP2, RIMKLA, RIMKLB, RIMOC1, RIMS1, RIMS2, RIMS3, RIMS4, RIN1, RIN2, RIN3, RING1, RINL, RINT1, RIOK1, RIOK2, RIOK3, RIOX1, RIOX2, RIPK1, RIPK2, RIPK4, RIPOR1,
RIPOR2, RIPOR3, RIPPLY2, RIPPLY3, RIT1, RITA1, RLBP1, RLF, RLIG1, RLIM, RLN1, RLN2, RLN3, RMC1, RMDN1, RMDN2, RMDN3, RMI1, RMI2, RMND1, RMND5A, RMND5B, RMP64, RNASE1, RNASE11,
RNASE12, RNASE4, RNASE7, RNASE9, RNASEH1, RNASEH2A, RNASEH2B, RNASEH2C, RNASEK, RNASEK-C17orf49, RNASEL, RNASET2, RND1, RND2, RND3, RNF10, RNF103, RNF11, RNF111, RNF112, RNF113A, RNF114, RNF115, RNF121, RNF122,
RNF123, RNF125, RNF126, RNF128, RNF13, RNF130, RNF135, RNF138, RNF139, RNF14, RNF141, RNF144A, RNF144B, RNF145, RNF146, RNF149, RNF150, RNF157, RNF166, RNF167, RNF168, RNF169, RNF170, RNF175, RNF180,
RNF181, RNF182, RNF183, RNF185, RNF187, RNF19A, RNF19B, RNF2, RNF20, RNF207, RNF212, RNF212B, RNF213, RNF214, RNF215, RNF216, RNF217, RNF220, RNF222, RNF223, RNF224, RNF225, RNF227, RNF24, RNF25,
RNF26, RNF31, RNF32, RNF34, RNF38, RNF39, RNF4, RNF40, RNF41, RNF43, RNF44, RNF5, RNF6, RNF7, RNF8, RNFT1, RNFT2, RNGTT, RNH1, RNLS, RNMT, RNPEP, RNPEPL1, RNPS1, RO60,
ROBO1, ROBO2, ROBO3, ROBO4, ROCK1, ROCK2, ROGDI, ROM1, ROMO1, ROPN1L, ROR1, ROR2, RORA, RORB, RORC, ROS1, RP1, RP1L1, RP2, RP9, RPA1, RPA2, RPA3, RPAIN, RPAP1,
RPAP2, RPAP3, RPE, RPEL1, RPF1, RPF2, RPGR, RPGRIP1, RPGRIP1L, RPH3A, RPH3AL, RPIA, RPL10, RPL10A, RPL10L, RPL11, RPL12, RPL13, RPL13A, RPL14, RPL15, RPL17, RPL17-C18orf32, RPL18, RPL18A,
RPL19, RPL21, RPL22, RPL22L1, RPL23, RPL23A, RPL24, RPL26, RPL26L1, RPL27, RPL27A, RPL28, RPL29, RPL3, RPL30, RPL31, RPL32, RPL34, RPL35, RPL35A, RPL36, RPL36A, RPL36A-HNRNPH2, RPL36AL, RPL37,
RPL37A, RPL38, RPL39L, RPL3L, RPL4, RPL41, RPL5, RPL6, RPL7, RPL7A, RPL7L1, RPL8, RPL9, RPLP0, RPLP1, RPLP2, RPN1, RPN2, RPP14, RPP21, RPP25L, RPP30, RPP38, RPP40, RPRD1A,
RPRD1B, RPRD2, RPRM, RPRML, RPS10, RPS10-NUDT3, RPS11, RPS12, RPS13, RPS14, RPS15, RPS15A, RPS16, RPS17, RPS18, RPS19, RPS19BP1, RPS2, RPS20, RPS21, RPS23, RPS24, RPS25, RPS26, RPS27,
RPS27A, RPS27L, RPS28, RPS29, RPS3, RPS3A, RPS4X, RPS5, RPS6, RPS6KA1, RPS6KA2, RPS6KA3, RPS6KA4, RPS6KA5, RPS6KB1, RPS6KB2, RPS6KC1, RPS6KL1, RPS7, RPS8, RPS9, RPSA, RPTOR, RPUSD1, RPUSD2,
RPUSD3, RPUSD4, RRAD, RRAGA, RRAGB, RRAGC, RRAGD, RRAS, RRAS2, RRBP1, RREB1, RRM1, RRM2, RRM2B, RRN3, RRP1, RRP12, RRP15, RRP1B, RRP36, RRP7A, RRP8, RRP9, RRS1, RS1,
RSAD1, RSAD2, RSBN1, RSBN1L, RSF1, RSKR, RSL1D1, RSL24D1, RSPH1, RSPH14, RSPH3, RSPH4A, RSPH6A, RSPO1, RSPO2, RSPO3, RSPO4, RSPRY1, RSRC1, RSRC2, RSRP1, RSU1, RTBDN, RTCA, RTCB,
RTEL1, RTEL1-TNFRSF6B, RTF1, RTF2, RTKN, RTKN2, RTL1, RTL10, RTL5, RTL6, RTL8A, RTL8B, RTL8C, RTL9, RTN1, RTN2, RTN3, RTN4, RTN4IP1, RTN4R, RTN4RL1, RTN4RL2, RTP2, RTP4, RTP5,
RTRAF, RTTN, RUBCN, RUBCNL, RUFY1, RUFY2, RUFY3, RUFY4, RUMY1, RUMY4, RUNDC1, RUNDC3A, RUNDC3B, RUNX1, RUNX1T1, RUNX2, RUNX3, RUSC1, RUSC2, RUSF1, RUVBL1, RUVBL2, RWDD1, RWDD2A, RWDD2B,
RWDD3, RWDD4, RXFP1, RXFP3, RXFP4, RXRA, RXRB, RXRG, RXYLT1, RYBP, RYK, RYR1, RYR2, RYR3, S100A1, S100A10, S100A11, S100A12, S100A13, S100A14, S100A16, S100A2, S100A3, S100A4, S100A5,
S100A6, S100A7, S100A7A, S100A8, S100A9, S100B, S100P, S100PBP, S1PR1, S1PR2, S1PR3, S1PR4, S1PR5, SAA1, SAA2, SAA2-SAA4, SAAL1, SAC3D1, SACK1A, SACK1B, SACK1D, SACK1E, SACK1F, SACK1G, SACK1H,
SACM1L, SACS, SAE1, SAFB, SAFB2, SAG, SAGE1, SALL1, SALL2, SALL3, SALL4, SAMD10, SAMD11, SAMD12, SAMD13, SAMD14, SAMD15, SAMD3, SAMD4A, SAMD4B, SAMD8, SAMHD1, SAMM50, SAMSN1, SAMTOR,
SANBR, SAP130, SAP18, SAP25, SAP30, SAP30BP, SAP30L, SAPCD1, SAPCD2, SAR1A, SAR1B, SARAF, SARDH, SARM1, SARNP, SARS1, SARS2, SART1, SART3, SASH1, SASS6, SAT1, SATB1, SATB2, SAV1,
SAXO1, SAXO2, SAXO4, SAXO5, SAXO6, SAYSD1, SBDS, SBF1, SBF2, SBK1, SBK2, SBNO1, SBNO2, SBSPON, SC5D, SCAF1, SCAF11, SCAF4, SCAF8, SCAI, SCAMP1, SCAMP2, SCAMP3, SCAMP4, SCAMP5,
SCAND1, SCAND3, SCAP, SCAPER, SCARA3, SCARA5, SCARB1, SCARB2, SCARF1, SCARF2, SCCPDH, SCD, SCEL, SCFD1, SCFD2, SCG2, SCG3, SCG5, SCGB1A1, SCGB1D1, SCGB1D2, SCGB1D4, SCGB2A1, SCGB2A2, SCGB2B2,
SCGB3A1, SCGB3A2, SCGN, SCHIP1, SCIMP, SCIN, SCLT1, SCLY, SCMH1, SCML1, SCML2, SCML4, SCN11A, SCN1B, SCN2A, SCN3B, SCN4A, SCN4B, SCN5A, SCN8A, SCN9A, SCNM1, SCNN1A, SCNN1B, SCNN1D,
SCNN1G, SCO1, SCO2, SCOC, SCP2, SCPEP1, SCRIB, SCRN1, SCRN2, SCRN3, SCRT1, SCRT2, SCT, SCTR, SCUBE1, SCUBE2, SCUBE3, SCX, SCYL1, SCYL2, SCYL3, SDAD1, SDC1, SDC2, SDC3,
SDC4, SDCBP, SDCBP2, SDCCAG8, SDE2, SDF2, SDF2L1, SDF4, SDHA, SDHAF1, SDHAF2, SDHAF3, SDHAF4, SDHB, SDHC, SDHD, SDK1, SDK2, SDR16C5, SDR39U1, SDR42E1, SDR42E2, SDS, SDSL, SEC11A,
SEC11C, SEC13, SEC14L1, SEC14L2, SEC14L3, SEC14L5, SEC14L6, SEC16A, SEC16B, SEC22A, SEC22B, SEC22C, SEC23A, SEC23B, SEC23IP, SEC24A, SEC24B, SEC24C, SEC24D, SEC31A, SEC31B, SEC61A1, SEC61A2, SEC61B, SEC61G,
SEC62, SEC63, SECISBP2, SECISBP2L, SECTM1, SEH1L, SEL1L, SEL1L2, SEL1L3, SELE, SELENBP1, SELENOF, SELENOH, SELENOI, SELENOK, SELENOM, SELENON, SELENOO, SELENOP, SELENOS, SELENOT, SELENOV, SELENOW, SELL, SELPLG,
SEM1, SEMA3B, SEMA3C, SEMA3D, SEMA3E, SEMA3F, SEMA4A, SEMA4B, SEMA4C, SEMA4D, SEMA4F, SEMA4G, SEMA5A, SEMA5B, SEMA6A, SEMA6B, SEMA6C, SEMA6D, SEMA7A, SENP1, SENP2, SENP3, SENP3-EIF4A1, SENP5, SENP6,
SENP7, SENP8, SEPHS1, SEPSECS, SEPTIN1, SEPTIN10, SEPTIN11, SEPTIN12, SEPTIN14, SEPTIN2, SEPTIN3, SEPTIN4, SEPTIN5, SEPTIN6, SEPTIN7, SEPTIN8, SEPTIN9, SERAC1, SERBP1, SERF2, SERGEF, SERHL2, SERINC1, SERINC2, SERINC3,
SERINC4, SERINC5, SERP1, SERPINA1, SERPINA10, SERPINA11, SERPINA12, SERPINA3, SERPINA4, SERPINA5, SERPINA6, SERPINA7, SERPINB11, SERPINB13, SERPINB2, SERPINB5, SERPINB6, SERPINB7, SERPINB8, SERPINB9, SERPINC1, SERPINE1, SERPINE2, SERPINE3, SERPINF1,
SERPINF2, SERPING1, SERPINH1, SERPINI1, SERPINI2, SERTAD1, SERTAD2, SERTAD3, SERTAD4, SESN1, SESN2, SESN3, SESTD1, SET, SETBP1, SETD1A, SETD1B, SETD2, SETD3, SETD4, SETD5, SETD6, SETD7, SETD9, SETDB1,
SETDB2, SETMAR, SETX, SEZ6, SEZ6L, SEZ6L2, SF1, SF3A1, SF3A2, SF3A3, SF3B1, SF3B2, SF3B3, SF3B4, SF3B5, SF3B6, SFI1, SFMBT1, SFMBT2, SFN, SFPQ, SFR1, SFRP1, SFRP4, SFSWAP,
SFT2D1, SFT2D2, SFT2D3, SFTA2, SFTA3, SFTPA1, SFTPA2, SFTPB, SFTPC, SFTPD, SFXN1, SFXN2, SFXN3, SFXN4, SFXN5, SGCA, SGCB, SGCD, SGCE, SGF29, SGIP1, SGK1, SGK2, SGK3, SGMS1,
SGMS2, SGO1, SGO2, SGPL1, SGPP1, SGPP2, SGSH, SGSM1, SGSM2, SGSM3, SGTA, SGTB, SH2B1, SH2B2, SH2B3, SH2D1B, SH2D2A, SH2D3A, SH2D3C, SH2D4A, SH2D4B, SH2D5, SH2D6, SH2D7, SH3BGR,
SH3BGRL, SH3BGRL2, SH3BGRL3, SH3BP1, SH3BP2, SH3BP4, SH3BP5, SH3BP5L, SH3D19, SH3GL1, SH3GL2, SH3GL3, SH3GLB1, SH3GLB2, SH3KBP1, SH3PXD2A, SH3PXD2B, SH3RF1, SH3RF2, SH3RF3, SH3TC1, SH3TC2, SH3YL1, SHANK1, SHANK2,
SHANK3, SHARPIN, SHB, SHC1, SHC2, SHC3, SHC4, SHCBP1, SHCBP1L, SHD, SHE, SHF, SHFL, SHH, SHISA2, SHISA3, SHISA4, SHISA5, SHISA6, SHISA7, SHISA8, SHISA9, SHISAL1, SHISAL2A, SHISAL2B,
SHKBP1, SHLD1, SHLD2, SHLD3, SHMT1, SHMT2, SHOC1, SHOC2, SHOX, SHOX2, SHPK, SHPRH, SHQ1, SHROOM1, SHROOM2, SHROOM3, SHROOM4, SHTN1, SI, SIAE, SIAH1, SIAH2, SIDT1, SIDT2, SIGIRR,
SIGLEC1, SIGLEC11, SIGLEC15, SIGLECL1, SIGMAR1, SIK2, SIK3, SIKE1, SIL1, SIM1, SIM2, SIMC1, SIN3A, SIN3B, SINHCAF, SIPA1, SIPA1L1, SIPA1L2, SIPA1L3, SIRAL1, SIRAL2, SIRPA, SIRPB2, SIRPG, SIRT1,
SIRT2, SIRT3, SIRT4, SIRT5, SIRT6, SIRT7, SIT1, SIVA1, SIX1, SIX2, SIX3, SIX4, SIX5, SKA1, SKA2, SKA3, SKAP1, SKAP2, SKI, SKIC2, SKIC3, SKIC8, SKIDA1, SKIL, SKOR2,
SKP1, SKP2, SLA, SLA2, SLAIN1, SLAIN2, SLAMF1, SLAMF7, SLAMF8, SLBP, SLC10A1, SLC10A3, SLC10A6, SLC10A7, SLC11A1, SLC11A2, SLC12A1, SLC12A2, SLC12A3, SLC12A4, SLC12A5, SLC12A6, SLC12A7, SLC12A8, SLC12A9,
SLC13A2, SLC13A3, SLC13A4, SLC13A5, SLC14A1, SLC15A2, SLC15A3, SLC15A4, SLC16A1, SLC16A11, SLC16A12, SLC16A13, SLC16A14, SLC16A2, SLC16A3, SLC16A5, SLC16A6, SLC16A7, SLC16A8, SLC16A9, SLC17A3, SLC17A5, SLC17A7, SLC17A8, SLC17A9,
SLC18A1, SLC18A2, SLC18A3, SLC18B1, SLC19A1, SLC19A2, SLC19A3, SLC1A1, SLC1A2, SLC1A3, SLC1A4, SLC1A5, SLC1A6, SLC1A7, SLC20A1, SLC20A2, SLC22A1, SLC22A11, SLC22A12, SLC22A14, SLC22A15, SLC22A17, SLC22A2, SLC22A23, SLC22A3,
SLC22A31, SLC22A4, SLC22A5, SLC22A6, SLC22A7, SLC22A8, SLC23A1, SLC23A2, SLC23A3, SLC24A1, SLC24A3, SLC24A4, SLC24A5, SLC25A1, SLC25A10, SLC25A11, SLC25A12, SLC25A13, SLC25A14, SLC25A15, SLC25A16, SLC25A17, SLC25A18, SLC25A19, SLC25A2,
SLC25A20, SLC25A21, SLC25A22, SLC25A23, SLC25A24, SLC25A25, SLC25A26, SLC25A27, SLC25A28, SLC25A29, SLC25A3, SLC25A30, SLC25A32, SLC25A33, SLC25A34, SLC25A35, SLC25A36, SLC25A37, SLC25A38, SLC25A39, SLC25A4, SLC25A40, SLC25A42, SLC25A43, SLC25A44,
SLC25A45, SLC25A46, SLC25A48, SLC25A5, SLC25A51, SLC25A52, SLC25A53, SLC25A6, SLC26A1, SLC26A10P, SLC26A11, SLC26A2, SLC26A5, SLC26A6, SLC26A7, SLC26A8, SLC26A9, SLC27A1, SLC27A2, SLC27A3, SLC27A4, SLC27A5, SLC27A6, SLC28A2, SLC29A1,
SLC29A2, SLC29A3, SLC29A4, SLC2A1, SLC2A10, SLC2A11, SLC2A12, SLC2A13, SLC2A14, SLC2A2, SLC2A3, SLC2A4, SLC2A4RG, SLC2A5, SLC2A6, SLC2A8, SLC2A9, SLC30A1, SLC30A10, SLC30A2, SLC30A3, SLC30A4, SLC30A5, SLC30A6, SLC30A7,
SLC30A8, SLC30A9, SLC31A1, SLC31A2, SLC32A1, SLC33A1, SLC33A2, SLC34A1, SLC34A2, SLC35A1, SLC35A2, SLC35A3, SLC35A4, SLC35A5, SLC35B1, SLC35B3, SLC35B4, SLC35C1, SLC35D1, SLC35D2, SLC35D4, SLC35E1, SLC35E2A, SLC35E2B, SLC35E3,
SLC35E4, SLC35F1, SLC35F2, SLC35F3, SLC35F4, SLC35F5, SLC35F6, SLC35G1, SLC35G2, SLC35G3, SLC35G5, SLC35G6, SLC35H1, SLC36A1, SLC36A2, SLC36A3, SLC36A4, SLC37A1, SLC37A2, SLC37A3, SLC38A1, SLC38A10, SLC38A11, SLC38A12, SLC38A2,
SLC38A3, SLC38A4, SLC38A5, SLC38A6, SLC38A7, SLC38A8, SLC38A9, SLC39A1, SLC39A10, SLC39A11, SLC39A12, SLC39A13, SLC39A14, SLC39A2, SLC39A3, SLC39A4, SLC39A5, SLC39A6, SLC39A7, SLC39A8, SLC39A9, SLC3A1, SLC3A2, SLC40A1, SLC41A1,
SLC41A2, SLC41A3, SLC43A1, SLC43A2, SLC43A3, SLC44A1, SLC44A2, SLC44A3, SLC44A4, SLC45A1, SLC45A2, SLC45A3, SLC45A4, SLC46A1, SLC46A2, SLC46A3, SLC47A1, SLC47A2, SLC48A1, SLC49A3, SLC49A4, SLC4A1, SLC4A11, SLC4A1AP, SLC4A2,
SLC4A3, SLC4A4, SLC4A5, SLC4A7, SLC4A8, SLC4A9, SLC50A1, SLC51A, SLC51B, SLC52A2, SLC52A3, SLC5A10, SLC5A11, SLC5A2, SLC5A3, SLC5A5, SLC5A6, SLC5A7, SLC5A9, SLC60A1, SLC60A2, SLC61A1, SLC66A1, SLC66A1LP, SLC66A2,
SLC66A3, SLC67A1, SLC67A1-AS, SLC67A2, SLC68A1, SLC6A1, SLC6A11, SLC6A12, SLC6A13, SLC6A14, SLC6A15, SLC6A16, SLC6A17, SLC6A19, SLC6A2, SLC6A20, SLC6A3, SLC6A4, SLC6A6, SLC6A7, SLC6A8, SLC6A9, SLC71A1, SLC71A2, SLC75A1,
SLC7A1, SLC7A10, SLC7A11, SLC7A13, SLC7A2, SLC7A3, SLC7A4, SLC7A5, SLC7A6, SLC7A6OS, SLC7A7, SLC7A8, SLC7A9, SLC8A1, SLC8A2, SLC8B1, SLC9A1, SLC9A2, SLC9A3, SLC9A4, SLC9A5, SLC9A6, SLC9A7, SLC9A8, SLC9A9,
SLC9B1, SLC9B2, SLC9C1, SLC9C2, SLC9D1, SLCO1A2, SLCO1B7, SLCO2A1, SLCO2B1, SLCO3A1, SLCO4A1, SLCO4C1, SLCO5A1, SLCO6A1, SLF1, SLF2, SLFN11, SLFN12, SLFN12L, SLFN13, SLFN5, SLFNL1, SLIRP, SLIRP-OT1, SLIT1,
SLIT2, SLIT3, SLITRK2, SLITRK3, SLITRK4, SLITRK5, SLITRK6, SLK, SLMAP, SLN, SLPI, SLTM, SLU7, SLURP1, SLX4, SLX4IP, SLX9, SMAD1, SMAD2, SMAD3, SMAD4, SMAD5, SMAD6, SMAD7, SMAD9,
SMAGP, SMAP1, SMAP2, SMARCA1, SMARCA2, SMARCA4, SMARCA5, SMARCAD1, SMARCAL1, SMARCB1, SMARCC1, SMARCC2, SMARCD1, SMARCD2, SMARCD3, SMARCE1, SMC1A, SMC1B, SMC2, SMC3, SMC4, SMC5, SMC6, SMCHD1, SMCO1,
SMCO2, SMCO4, SMCP, SMCR8, SMDT1, SMG1, SMG5, SMG6, SMG7, SMG8, SMG9, SMIM1, SMIM10L2A, SMIM10L2B, SMIM12, SMIM13, SMIM14, SMIM15, SMIM17, SMIM19, SMIM20, SMIM22, SMIM23, SMIM24, SMIM26,
SMIM29, SMIM30, SMIM31, SMIM35, SMIM36, SMIM43, SMIM5, SMIM7, SMIM8, SMIM9, SMKR1, SMNDC1, SMO, SMOC1, SMOC2, SMOX, SMPD1, SMPD2, SMPD3, SMPD4, SMPDL3A, SMPDL3B, SMS, SMTN, SMTNL2,
SMU1, SMUG1, SMURF1, SMURF2, SMYD2, SMYD3, SMYD4, SMYD5, SNAI1, SNAI2, SNAI3, SNAP23, SNAP25, SNAP29, SNAP47, SNAP91, SNAPC1, SNAPC2, SNAPC3, SNAPC4, SNAPC5, SNAPIN, SNCA, SNCAIP, SNCB,
SNCG, SND1, SNED1, SNF8, SNIP1, SNN, SNORC, SNPH, SNRK, SNRNP200, SNRNP25, SNRNP27, SNRNP35, SNRNP40, SNRNP48, SNRNP70, SNRPA, SNRPA1, SNRPB, SNRPB2, SNRPC, SNRPD1, SNRPD2, SNRPD3, SNRPE,
SNRPF, SNRPG, SNRPN, SNTA1, SNTB1, SNTB2, SNTG1, SNTG2, SNTN, SNU13, SNUPN, SNURF, SNW1, SNX1, SNX10, SNX11, SNX12, SNX13, SNX14, SNX15, SNX16, SNX17, SNX18, SNX19, SNX2,
SNX21, SNX22, SNX24, SNX25, SNX27, SNX29, SNX3, SNX30, SNX31, SNX32, SNX33, SNX4, SNX5, SNX6, SNX7, SNX8, SNX9, SOAT1, SOAT2, SOBP, SOCS1, SOCS2, SOCS3, SOCS4, SOCS5,
SOCS6, SOCS7, SOD1, SOD2, SOD3, SOFU1, SOHLH1, SOHLH2, SON, SORBS1, SORBS2, SORBS3, SORCS1, SORCS2, SORCS3, SORD, SORL1, SORT1, SOS1, SOS2, SOST, SOWAHA, SOWAHB, SOWAHC, SOWAHD,
SOX10, SOX12, SOX13, SOX14, SOX15, SOX17, SOX18, SOX2, SOX21, SOX3, SOX4, SOX6, SOX7, SOX9, SP1, SP100, SP110, SP140, SP140L, SP2, SP3, SP4, SP5, SP6, SP7,
SP8, SP9, SPA17, SPAAR, SPACA1, SPACA3, SPACA5, SPACA6, SPACA7, SPACA9, SPAG1, SPAG16, SPAG17, SPAG4, SPAG5, SPAG6, SPAG7, SPAG8, SPAG9, SPAM1, SPARC, SPARCL1, SPART, SPAST, SPATA1,
SPATA13, SPATA16, SPATA17, SPATA18, SPATA2, SPATA20, SPATA21, SPATA22, SPATA24, SPATA2L, SPATA3, SPATA31E1, SPATA31F3, SPATA31G1, SPATA32, SPATA33, SPATA4, SPATA45, SPATA46, SPATA6, SPATA6L, SPATA7, SPATA8, SPATA9, SPATC1,
SPATC1L, SPATS1, SPATS2, SPATS2L, SPC24, SPC25, SPCS1, SPCS2, SPCS3, SPDEF, SPDL1, SPDYA, SPDYC, SPECC1, SPECC1L, SPEF1, SPEF2, SPEG, SPEN, SPESP1, SPG11, SPG21, SPG7, SPHK1, SPHK2,
SPHKAP, SPI1, SPICE1, SPIDR, SPIN1, SPIN2A, SPIN2B, SPIN3, SPIN4, SPINDOC, SPINK13, SPINK2, SPINK4, SPINK6, SPINK8, SPINT1, SPINT2, SPINT3, SPIRE1, SPIRE2, SPMAP1, SPMAP2, SPMIP10, SPMIP2, SPMIP3
